Organism: Homo sapiens
Source: miEAA, GO Annotations indirect mature

microRNAs (218):
hsa-miR-125b-5p, hsa-miR-299-5p, hsa-miR-873-5p, hsa-miR-557, hsa-miR-5590-3p, hsa-miR-526b-3p, hsa-miR-599, hsa-miR-4520-3p, hsa-let-7c-5p, hsa-miR-6792-3p, hsa-miR-6890-3p, hsa-miR-4708-3p, hsa-miR-106b-5p, hsa-miR-4735-5p, hsa-miR-1252-3p, hsa-miR-6749-3p, hsa-miR-3185, hsa-miR-103a-3p, hsa-miR-4514, hsa-miR-4673, hsa-miR-2681-5p, hsa-miR-5193, hsa-miR-301b-3p, hsa-miR-4638-5p, hsa-miR-3617-3p,
hsa-miR-7162-3p, hsa-miR-6805-3p, hsa-miR-4707-3p, hsa-miR-130a-3p, hsa-miR-3145-3p, hsa-miR-3666, hsa-miR-4662b, hsa-miR-543, hsa-miR-450b-5p, hsa-let-7b-5p, hsa-miR-374a-5p, hsa-miR-3691-5p, hsa-miR-4463, hsa-miR-548ah-5p, hsa-miR-4647, hsa-miR-6079, hsa-miR-1301-3p, hsa-miR-646, hsa-miR-551b-5p, hsa-miR-20a-5p, hsa-miR-5582-3p, hsa-miR-4786-3p, hsa-miR-4671-3p, hsa-miR-7-5p, hsa-miR-6499-3p,
hsa-miR-3619-5p, hsa-miR-32-5p, hsa-miR-4691-5p, hsa-miR-4791, hsa-miR-4654, hsa-miR-7-2-3p, hsa-miR-1244, hsa-miR-30b-5p, hsa-miR-5688, hsa-miR-3609, hsa-miR-194-5p, hsa-miR-4468, hsa-miR-3929, hsa-miR-3201, hsa-miR-6516-5p, hsa-miR-5006-3p, hsa-miR-3680-3p, hsa-miR-129-5p, hsa-miR-6832-3p, hsa-miR-1304-3p, hsa-miR-4284, hsa-miR-1307-3p, hsa-miR-4295, hsa-miR-519b-3p, hsa-miR-6789-3p,
hsa-miR-3182, hsa-miR-590-3p, hsa-miR-4722-5p, hsa-miR-4517, hsa-miR-5698, hsa-miR-6778-5p, hsa-miR-484, hsa-miR-4769-5p, hsa-miR-545-3p, hsa-miR-19b-3p, hsa-miR-93-5p, hsa-miR-21-5p, hsa-miR-26b-5p, hsa-miR-595, hsa-miR-451b, hsa-miR-6513-3p, hsa-miR-196a-3p, hsa-miR-4435, hsa-miR-4774-5p, hsa-miR-671-5p, hsa-miR-16-5p, hsa-miR-5197-3p, hsa-miR-5003-3p, hsa-miR-1261, hsa-miR-3190-3p,
hsa-miR-519d-3p, hsa-miR-432-3p, hsa-miR-4648, hsa-miR-7-1-3p, hsa-miR-1238-3p, hsa-miR-3681-5p, hsa-miR-203a-3p, hsa-miR-665, hsa-miR-4755-5p, hsa-miR-34b-5p, hsa-miR-4692, hsa-miR-6134, hsa-miR-6849-5p, hsa-miR-4258, hsa-miR-421, hsa-miR-329-5p, hsa-miR-623, hsa-miR-1233-5p, hsa-miR-4645-5p, hsa-miR-670-3p, hsa-miR-142-5p, hsa-miR-4490, hsa-miR-3194-3p, hsa-miR-107, hsa-miR-6741-3p,
hsa-miR-2392, hsa-miR-204-5p, hsa-miR-3908, hsa-miR-3143, hsa-miR-4775, hsa-miR-155-5p, hsa-miR-6753-5p, hsa-miR-6165, hsa-miR-208a-5p, hsa-miR-556-5p, hsa-miR-660-3p, hsa-miR-1911-3p, hsa-miR-3923, hsa-miR-3149, hsa-miR-877-3p, hsa-miR-766-5p, hsa-miR-375-3p, hsa-miR-140-5p, hsa-miR-20b-5p, hsa-miR-122-5p, hsa-miR-302c-5p, hsa-miR-127-5p, hsa-miR-335-5p, hsa-miR-4426, hsa-miR-6716-5p,
hsa-miR-5691, hsa-miR-3652, hsa-miR-301a-3p, hsa-miR-520g-3p, hsa-miR-520h, hsa-miR-519c-3p, hsa-miR-4797-5p, hsa-miR-495-3p, hsa-miR-6507-3p, hsa-miR-5004-3p, hsa-miR-30a-5p, hsa-miR-325, hsa-miR-22-3p, hsa-miR-584-3p, hsa-miR-7160-5p, hsa-miR-192-5p, hsa-miR-759, hsa-miR-922, hsa-miR-30c-5p, hsa-miR-1-3p, hsa-miR-106a-5p, hsa-miR-4796-3p, hsa-miR-338-5p, hsa-miR-7852-3p, hsa-miR-627-3p,
hsa-miR-6828-5p, hsa-miR-214-3p, hsa-miR-4430, hsa-miR-124-3p, hsa-miR-3155b, hsa-miR-30e-5p, hsa-miR-7151-3p, hsa-miR-3135b, hsa-miR-3140-3p, hsa-miR-143-5p, hsa-miR-34c-5p, hsa-miR-4703-3p, hsa-miR-5693, hsa-miR-101-3p, hsa-miR-548k, hsa-miR-30d-5p, hsa-miR-199a-5p, hsa-miR-211-5p, hsa-miR-507, hsa-miR-6787-3p, hsa-miR-4698, hsa-miR-4438, hsa-miR-34a-3p, hsa-miR-761, hsa-miR-504-3p,
hsa-miR-519a-3p, hsa-miR-3973, hsa-miR-3155a, hsa-miR-454-3p, hsa-miR-548av-5p, hsa-miR-7156-3p, hsa-miR-208b-5p, hsa-miR-130b-3p, hsa-miR-148a-3p, hsa-miR-7854-3p, hsa-miR-3646, hsa-miR-4446-5p, hsa-miR-4291, hsa-miR-4277, hsa-miR-8054, hsa-miR-4478, hsa-miR-5047, hsa-miR-17-5p

microRNA set: protein localization to basolateral plasma membrane (GO:1903361)
